Organism: Homo sapiens
Source: MSigDB 2026.2.Hs, GO biological process

Members (488):
RAD51B, NUSAP1, NAE1, RINT1, ZC3H12D, CUL1, FBXW7, NEK6, MIR362, PKD1, SMARCA4, PPP2CA, DGKZ, DYNLRB1, FBXO43, ARID1B, DYNC1I2, ARID2, CDKN1C, JADE1, CDK2AP2, BUB1B, PSMA4, BIRC5, KLHL18,
SMARCB1, CDK2, VPS4A, HSF1, TAOK2, ANAPC15, CAV2, BUB3, MIR520A, EDN3, WAC, HASPIN, TMEM8B, DMRT1, TRIAP1, CDK7, MIR638, DYNC1I1, BCL7B, CDK1, PHF10, NBN, NABP1, DACT1, FAM107A,
MIR134, DYNLRB2, EIF4G1, CYLD, SASS6, APP, CHEK1, KLF11, INIP, EREG, ADAMTS1, PAFAH1B1, KIF14, CDK4, PSMA3, EPGN, BABAM2, PHIP, HES1, MIR208A, NEK7, PINX1, ATF2, CPSF3, ACVR1,
CDCA8, E2F7, AURKC, MIR133B, SKA3, CUL3, E2F1, MTBP, MARK3, CCND3, GFI1B, PSMB4, DYNLT3, MIR29C, ZFP36L1, BUB1, BTG3, CDC6, KMT2E, UBE2C, AIF1, SMARCD1, BARD1, SMARCC2, PLK1,
DDR2, SDCBP, CACNB4, NSMCE2, SIRT2, TP53, GEN1, SPC24, TSNAX, KCNA5, PSMB6, ZFP36L2, NEK2, HECW2, ABRAXAS1, USP2, AKT1, PIM1, BLM, RAD51C, FOXA1, NKX3-1, PKMYT1, MAP3K20, PSMB1,
NDC80, ESPL1, IQGAP1, IL10, DYNC1LI1, MYO16, ANAPC11, TICRR, DTL, PSME3, RRM2B, DPF3, INTS13, CCNH, PKD2, STIL, ANLN, BRSK1, CDKN1B, ASNS, NUP62, ANAPC13, MIR137, SIK1, ZWILCH,
MIR16-1, SETMAR, NEK11, RBM46, CDC25C, MUC1, RPS6KB1, RGCC, ID2, SMARCC1, MIR30C2, LCMT1, BCL7C, DDX3X, OBSL1, MAEA, FBXW5, BORA, GTPBP4, EDN1, EGFR, PSME1, XPC, MIR495, BRCC3,
MIR15A, CENPF, YWHAE, PSMA6, PDGFRB, RB1, MIR222, PRP4K, FBXO5, XRCC3, UBD, LGMN, TIMELESS, CHFR, TRIM39, CDKN2B, RAD9A, INHBA, CCL2, ZNF268, APPL2, GAS1, BRINP3, TIPIN, CDCA2,
NPM2, TP73, TGFA, CRLF3, MAD2L1, PSME2, SPC25, SIRT1, DONSON, YTHDC2, MIR214, HECA, HNRNPU, PTPN6, UBE2E2, NHERF1, STOX1, MDM2, DUSP3, RRM2, MEIOC, SMOC2, TTL, MIR19B1, KCNH5,
BCL6, SLFN11, AFAP1L2, HUS1B, CYP1A1, ANAPC1, SKA1, ACTL6B, FOXN3, FOXM1, BRINP1, EME1, RIOK2, CDC23, MRE11, MBTPS1, TAL1, TRIM35, CDK5RAP2, HEXIM2, CUL7, TMEM14B, CCDC57, PLK5, PHOX2B,
ATM, FZD3, CDKN2A, DCUN1D3, BRD4, TEX14, PLCB1, BCL7A, PDIK1L, TGFB1, ARID1A, FHL1, SPHK1, DLG1, THAP1, FANCD2, CDK10, IGF2, CDKN2D, EIF4E, CDK5RAP3, DLGAP5, DYNLL2, ANKRD17, MEIS2,
CDKN1A, KNL1, RFPL1, NME6, WEE1, ADAM17, IK, FGF10, MAD2L1BP, STK35, CPAP, ACTL6A, PTENP1-AS, MIR221, CCND1, TPR, TTC28, MIR29B1, DYNLT1, TOM1L1, SMARCE1, PSMA1, PABIR1, RAB11A, MUS81,
CDKN2C, DDB1, LSM10, ANAPC10, TFDP3, FBXO31, APC, DBF4B, BRD7, MIR515-1, MRNIP, UIMC1, SKP1, CUL9, NEK9, DAPK3, TOM1L2, EGF, TFAP4, EME2, ETAA1, CENPE, ERCC2, ANAPC5, HUS1,
ANAPC4, CDC14B, TTK, CLSPN, MIR193A, ERCC3, AURKB, CDC25A, LRP5, RBL2, PPP1R10, DPF2, CCNB1, PRMT2, CHEK2, BRINP2, TM4SF5, AMBRA1, GMNN, PSMA2, SMARCD2, CDC27, SCRIB, ASAH2, PIM3,
KLF4, MIR892B, CDC14C, ACTB, ANGEL2, BTC, CHMP4C, TTLL12, PSMB2, RCC2, RPA2, EIF4EBP1, MNAT1, PRMT5, MCIDAS, TAOK3, CDC7, CDC25B, DPF1, L3MBTL1, ANAPC16, RBL1, ZNF207, MAD2L2, MIR372,
PSMB5, PBRM1, MIR520H, RDX, RRM1, PML, PTEN, CDC20, CDC16, ANAPC7, KLHL22, TAOK1, CCND2, TERT, AURKA, IGF1, PSMB3, DUSP1, NOP53, KIF20B, FZR1, VPS4B, PDXP, AVEN, MAD1L1,
PRAP1, TFDP1, CCNE2, CD28, IL1B, PLK3, ANAPC2, CDC73, RPS27L, TOPBP1, RFWD3, BMP4, FOXC1, ZNF830, INS, CDC26, PRKDC, USP22, INTS3, INSR, PKN2, RBX1, PSMA5, ZNF655, MKI67,
CDC14A, LSM11, NUF2, SMARCD3, MASTL, RAD50, TCF3, MBLAC1, INCENP, CCDC8, PIM2, MIR195, PRKCA, DBF4, USP44, RPTOR, MIR451A, PSMB7, RAD9B, MIR21, SPDL1, MIR519D, SMARCA2, PDGFB, ATR,
CTNNB1, BRCA1, PTPN3, APPL1, DYNC1H1, RCC1, BABAM1, MIR15B, KANK2, RAD21, MIIP, GPR132, CCNE1, MIR133A1, DRD3, PPP1R9B, ZWINT, IER3, ZFYVE19, MDC1, PSMA7, NABP2, TRIP13, ZW10, DYNLL1,
RBBP8, GPNMB, SDE2, RAD17, INO80, PIN1, MIR26A1, TNF, MIR29A, RPRM, KNTC1, BMP7, IL1A

Set: GOBP_REGULATION_OF_MITOTIC_CELL_CYCLE
regulation of mitotic cell cycle
Exact source: GO:0007346
